Organism: Drosophila melanogaster
Source: FlyEnrichr library GO Biological Process GeneRIF
Set type: genes linked to the term through PubMed papers that mention both

Genes (11):
yki sd ey hb wg hth ptc dpp smo Dsor1 RasGAP1

Gene list: eye-antennal disc morphogenesis (GO:0007455)
